# Defective ALG3 causes ALG3-CDG (CDG-1d)

Organism: Homo sapiens
Source: Harmonizome dataset Reactome Pathways 2014
Set type: pathway

Genes (118):
- ALG11 (ALG11 alpha-1,2-mannosyltransferase)
- ST3GAL1 (ST3 beta-galactoside alpha-2,3-sialyltransferase 1)
- ALG10 (ALG10 alpha-1,2-glucosyltransferase)
- SLC17A5 (solute carrier family 17 member 5)
- SEC24C (SEC24 homolog C, COPII component)
- ALG12 (ALG12 alpha-1,6-mannosyltransferase)
- DPM2 (dolichyl-phosphate mannosyltransferase subunit 2, regulatory)
- ST6GAL1 (ST6 beta-galactoside alpha-2,6-sialyltransferase 1)
- ST3GAL2 (ST3 beta-galactoside alpha-2,3-sialyltransferase 2)
- B4GALT2 (beta-1,4-galactosyltransferase 2)
- ST3GAL6 (ST3 beta-galactoside alpha-2,3-sialyltransferase 6)
- ST8SIA3 (ST8 alpha-N-acetyl-neuraminide alpha-2,8-sialyltransferase 3)
- PGM3 (phosphoglucomutase 3)
- SEC31A (SEC31 homolog A, COPII component)
- STT3A (STT3 oligosaccharyltransferase complex catalytic subunit A)
- DPM3 (dolichyl-phosphate mannosyltransferase subunit 3, regulatory)
- ST6GALNAC4 (ST6 N-acetylgalactosaminide alpha-2,6-sialyltransferase 4)
- DHDDS (dehydrodolichyl diphosphate synthase subunit)
- MAGT1 (magnesium transporter 1)
- ALG14 (ALG14 UDP-N-acetylglucosaminyltransferase subunit)
- MAN2A2 (mannosidase alpha class 2A member 2)
- EDEM3 (ER degradation enhancing alpha-mannosidase like protein 3)
- MGAT4B (alpha-1,3-mannosyl-glycoprotein 4-beta-N-acetylglucosaminyltransferase B)
- ALG9 (ALG9 alpha-1,2-mannosyltransferase)
- MAN1C1 (mannosidase alpha class 1C member 1)
- ALG6 (ALG6 alpha-1,3-glucosyltransferase)
- ST8SIA5 (ST8 alpha-N-acetyl-neuraminide alpha-2,8-sialyltransferase 5)
- PREB (prolactin regulatory element binding)
- TUSC3 (tumor suppressor candidate 3)
- ALG3 (ALG3 alpha-1,3- mannosyltransferase)
- ALG2 (ALG2 alpha-1,3/1,6-mannosyltransferase)
- MGAT2 (alpha-1,6-mannosyl-glycoprotein 2-beta-N-acetylglucosaminyltransferase)
- SLC35A1 (solute carrier family 35 member A1)
- UGGT1 (UDP-glucose glycoprotein glucosyltransferase 1)
- DOLK (dolichol kinase)
- B4GALT6 (beta-1,4-galactosyltransferase 6)
- ST6GALNAC5 (ST6 N-acetylgalactosaminide alpha-2,6-sialyltransferase 5)
- MGAT4C (MGAT4 family member C)
- GLB1 (galactosidase beta 1)
- MCFD2 (multiple coagulation factor deficiency 2, ER cargo receptor complex subunit)
- GMPPA (GDP-mannose pyrophosphorylase A)
- SEC24A (SEC24 homolog A, COPII component)
- EDEM1 (ER degradation enhancing alpha-mannosidase like protein 1)
- MPDU1 (mannose-P-dolichol utilization defect 1)
- ALG13 (ALG13 UDP-N-acetylglucosaminyltransferase subunit)
- CMAS (cytidine monophosphate N-acetylneuraminic acid synthetase)
- ST8SIA4 (ST8 alpha-N-acetyl-neuraminide alpha-2,8-sialyltransferase 4)
- ST6GAL2 (ST6 beta-galactoside alpha-2,6-sialyltransferase 2)
- NEU2 (neuraminidase 2)
- ST8SIA2 (ST8 alpha-N-acetyl-neuraminide alpha-2,8-sialyltransferase 2)
- CALR (calreticulin)
- MANEA (mannosidase endo-alpha)
- MAN2A1 (mannosidase alpha class 2A member 1)
- SEC24B (SEC24 homolog B, COPII component)
- ST3GAL4 (ST3 beta-galactoside alpha-2,3-sialyltransferase 4)
- B4GALT5 (beta-1,4-galactosyltransferase 5)
- B4GALT1 (beta-1,4-galactosyltransferase 1)
- CANX (calnexin)
- MOGS (mannosyl-oligosaccharide glucosidase)
- MAN1A2 (mannosidase alpha class 1A member 2)
- MAN1A1 (mannosidase alpha class 1A member 1)
- MAN1B1 (mannosidase alpha class 1B member 1)
- PDIA3 (protein disulfide isomerase family A member 3)
- SAR1B (secretion associated Ras related GTPase 1B)
- PRKCSH (PRKCSH beta subunit of glucosidase II)
- NANS (N-acetylneuraminate synthase)
- GFPT2 (glutamine--fructose-6-phosphate transaminase 2)
- GANAB (glucosidase II alpha subunit)
- ST8SIA1 (ST8 alpha-N-acetyl-neuraminide alpha-2,8-sialyltransferase 1)
- ST6GALNAC6 (ST6 N-acetylgalactosaminide alpha-2,6-sialyltransferase 6)
- ST3GAL3 (ST3 beta-galactoside alpha-2,3-sialyltransferase 3)
- GMPPB (GDP-mannose pyrophosphorylase B)
- UAP1 (UDP-N-acetylglucosamine pyrophosphorylase 1)
- RPN1 (ribophorin I)
- MGAT5 (alpha-1,6-mannosylglycoprotein 6-beta-N-acetylglucosaminyltransferase)
- B4GALT4 (beta-1,4-galactosyltransferase 4)
- RPN2 (ribophorin II)
- MLEC (malectin)
- SEC24D (SEC24 homolog D, COPII component)
- ST3GAL5 (ST3 beta-galactoside alpha-2,3-sialyltransferase 5)
- ALG8 (ALG8 alpha-1,3-glucosyltransferase)
- DDOST (dolichyl-diphosphooligosaccharide--protein glycosyltransferase non-catalytic subunit)
- ST8SIA6 (ST8 alpha-N-acetyl-neuraminide alpha-2,8-sialyltransferase 6)
- PMM1 (phosphomannomutase 1)
- LMAN1 (lectin, mannose binding 1)
- MVD (mevalonate diphosphate decarboxylase)
- DPAGT1 (dolichyl-phosphate N-acetylglucosaminephosphotransferase 1)
- MGAT1 (alpha-1,3-mannosyl-glycoprotein 2-beta-N-acetylglucosaminyltransferase)
- MGAT3 (beta-1,4-mannosyl-glycoprotein 4-beta-N-acetylglucosaminyltransferase)
- ALG5 (ALG5 dolichyl-phosphate beta-glucosyltransferase)
- MPI (mannose phosphate isomerase)
- FUT8 (fucosyltransferase 8)
- NEU4 (neuraminidase 4)
- ST6GALNAC3 (ST6 N-acetylgalactosaminide alpha-2,6-sialyltransferase 3)
- ALG1 (ALG1 chitobiosyldiphosphodolichol beta-mannosyltransferase)
- DPM1 (dolichyl-phosphate mannosyltransferase subunit 1, catalytic)
- B4GALT3 (beta-1,4-galactosyltransferase 3)
- NEU1 (neuraminidase 1)
- GNE (glucosamine (UDP-N-acetyl)-2-epimerase/N-acetylmannosamine kinase)
- UGGT2 (UDP-glucose glycoprotein glucosyltransferase 2)
- NANP (N-acetylneuraminic acid phosphatase)
- SEC23A (SEC23 homolog A, COPII component)
- DAD1 (defender against cell death 1)
- NPL (N-acetylneuraminate pyruvate lyase)
- DOLPP1 (dolichyldiphosphatase 1)
- GFPT1 (glutamine--fructose-6-phosphate transaminase 1)
- MGAT4A (alpha-1,3-mannosyl-glycoprotein 4-beta-N-acetylglucosaminyltransferase A)
- SRD5A3 (steroid 5 alpha-reductase 3)
- RFT1 (RFT1 glycolipid translocator homolog)
- GNPNAT1 (glucosamine-phosphate N-acetyltransferase 1)
- PMM2 (phosphomannomutase 2)
- NEU3 (neuraminidase 3)
- CTSA (cathepsin A)
- SEC13 (SEC13 homolog, nuclear pore and COPII component)
- EDEM2 (ER degradation enhancing alpha-mannosidase like protein 2)
- ST6GALNAC2 (ST6 N-acetylgalactosaminide alpha-2,6-sialyltransferase 2)
- ALG10B (ALG10 alpha-1,2-glucosyltransferase B)
- ST6GALNAC1 (ST6 N-acetylgalactosaminide alpha-2,6-sialyltransferase 1)
